hair follicle placode formation
Bos taurus, Gene Ontology annotations

The developmental process in which a hair placode forms. An hair follicle placode is a thickening of the ectoderm that will give rise to the hair follicle bud.

Identifier: GO:0060789
Parent terms: is a ectodermal placode formation; part of hair follicle development
Aspect: biological process
Evidence codes: IEA electronic annotation

Genes annotated directly (1):
- HDAC1 (histone deacetylase 1): involved in, IEA
